microRNA set: DEPTOR
Species: Homo sapiens
Database: miEAA, miRTarBase mature

microRNAs (31):
- hsa-miR-1277-5p
- hsa-miR-146a-3p
- hsa-miR-190a-3p
- hsa-miR-215-3p
- hsa-miR-26a-1-3p
- hsa-miR-26a-2-3p
- hsa-miR-301a-5p
- hsa-miR-301b-5p
- hsa-miR-3064-3p
- hsa-miR-3145-5p
- hsa-miR-3191-5p
- hsa-miR-329-5p
- hsa-miR-365a-3p
- hsa-miR-365b-3p
- hsa-miR-3685
- hsa-miR-375-3p
- hsa-miR-384
- hsa-miR-3921
- hsa-miR-4457
- hsa-miR-4653-5p
- hsa-miR-4668-3p
- hsa-miR-4796-5p
- hsa-miR-4803
- hsa-miR-483-3p
- hsa-miR-5011-5p
- hsa-miR-519d-5p
- hsa-miR-624-3p
- hsa-miR-654-3p
- hsa-miR-668-3p
- hsa-miR-6773-3p
- hsa-miR-8063
